# ZFP37

Organism: Homo sapiens
Source: miEAA, miRTarBase mature

microRNAs (16):
hsa-miR-383-5p, hsa-miR-5692b, hsa-miR-338-5p, hsa-miR-374a-5p, hsa-miR-5692c, hsa-miR-4775, hsa-miR-5696, hsa-miR-374b-5p, hsa-miR-5694, hsa-miR-320a-3p, hsa-miR-4729, hsa-miR-590-3p, hsa-miR-935, hsa-miR-380-3p, hsa-miR-6869-5p, hsa-miR-1244
